cholesterol; apoa-iv; apoe; triacylglycerols
Homo sapiens, Harmonizome dataset GAD Gene-Disease Associations

disease cluster belonging to disease group metabolic (Genetic Association Database)

Set type: disease
Association: gene-disease associations curated from genetic association studies
Measurement: genetic association by data aggregation from genome-wide association and other genetic association studies

Genes (7):
- APOC3 (apolipoprotein C3)
- APOE (apolipoprotein E)
- MTTP (microsomal triglyceride transfer protein)
- LIPC (lipase C, hepatic type)
- APOB (apolipoprotein B)
- FABP2 (fatty acid binding protein 2)
- APOA4 (apolipoprotein A4)
